LoVo
Homo sapiens, Harmonizome dataset Sanger Dependency Map Cancer Cell Line Proteomics

Link: https://cellmodelpassports.sanger.ac.uk/passports/SIDM00839
Set type: cell line
Association: gene-cell line associations by differential expression of genes across cell lines
Measurement: protein expression by mass spectrometry

Higher abundance (98):
- ABHD11 (abhydrolase domain containing 11)
- AKAP1 (A-kinase anchoring protein 1)
- ALAS1 (5'-aminolevulinate synthase 1)
- ANXA11 (annexin A11)
- APOA1 (apolipoprotein A1)
- ARGLU1 (arginine and glutamate rich 1)
- BCLAF1 (BCL2 associated transcription factor 1)
- BMS1 (BMS1 ribosome biogenesis factor)
- BUD31 (BUD31 spliceosome associated protein)
- C1orf226 (chromosome 1 open reading frame 226)
- C1QBP (complement C1q binding protein)
- CASP14 (caspase 14)
- CCDC51 (coiled-coil domain containing 51)
- CCDC59 (coiled-coil domain containing 59)
- CES1 (carboxylesterase 1)
- CHERP (calcium homeostasis endoplasmic reticulum protein)
- CHLSN (cholesin)
- CHTF8 (chromosome transmission fidelity factor 8)
- CLPX (caseinolytic mitochondrial matrix peptidase chaperone subunit X)
- COX6B1 (cytochrome c oxidase subunit 6B1)
- CWC25 (CWC25 spliceosome associated protein)
- DDX23 (DEAD-box helicase 23)
- DDX47 (DEAD-box helicase 47)
- DIS3 (DIS3 exosome endoribonuclease and 3'-5' exoribonuclease)
- DKC1 (dyskerin pseudouridine synthase 1)
- DNAJC17 (DnaJ heat shock protein family (Hsp40) member C17)
- DNTTIP2 (deoxynucleotidyltransferase terminal interacting protein 2)
- EPHA1 (EPH receptor A1)
- EPS8 (EGFR pathway substrate 8, signaling adaptor)
- FAM169A (family with sequence similarity 169 member A)
- FBRSL1 (fibrosin like 1)
- FHL1 (four and a half LIM domains 1)
- FKBP11 (FKBP prolyl isomerase 11)
- GAN (gigaxonin)
- GATAD2A (GATA zinc finger domain containing 2A)
- GRPEL1 (GrpE like 1, mitochondrial)
- GTF2B (general transcription factor IIB)
- HIBCH (3-hydroxyisobutyryl-CoA hydrolase)
- HNRNPF (heterogeneous nuclear ribonucleoprotein F)
- HSPA9 (heat shock protein family A (Hsp70) member 9)
- HSPD1 (heat shock protein family D (Hsp60) member 1)
- IDH3A (isocitrate dehydrogenase (NAD(+)) 3 catalytic subunit alpha)
- IDH3B (isocitrate dehydrogenase (NAD(+)) 3 non-catalytic subunit beta)
- INTS5 (integrator complex subunit 5)
- KLF5 (KLF transcription factor 5)
- L3MBTL3 (L3MBTL histone methyl-lysine binding protein 3)
- LARP4 (La ribonucleoprotein 4)
- LOC102724978
- LONP1 (lon peptidase 1, mitochondrial)
- MAGI1 (membrane associated guanylate kinase, WW and PDZ domain containing 1)
- MRPL51 (mitochondrial ribosomal protein L51)
- MRPS25 (mitochondrial ribosomal protein S25)
- MUC16 (mucin 16, cell surface associated)
- NDUFA8 (NADH:ubiquinone oxidoreductase subunit A8)
- NOP14 (NOP14 nucleolar protein)
- NOP2 (NOP2 nucleolar protein)
- NR2C2 (nuclear receptor subfamily 2 group C member 2)
- NSMCE4A (NSE4A component of SMC5/6 complex)
- NUP50 (nucleoporin 50)
- PAF1 (PAF1 component of Paf1/RNA polymerase II complex)
- PLBD1 (phospholipase B domain containing 1)
- PLPP6 (phospholipid phosphatase 6)
- POP7 (POP7 ribonuclease P/MRP subunit)
- PPAN (peter pan homolog)
- PUS1 (pseudouridine synthase 1)
- PVOP2 (Pelvic organ prolapse, susceptibility to, 2)
- RAC1 (Rac family small GTPase 1)
- RANBP2 (RAN binding protein 2)
- RBM10 (RNA binding motif protein 10)
- RBM39 (RNA binding motif protein 39)
- RDH13 (retinol dehydrogenase 13)
- RFK (riboflavin kinase)
- RPL17 (ribosomal protein L17)
- RPL22L1 (ribosomal protein L22 like 1)
- RPP25 (ribonuclease P/MRP subunit p25)
- RPS19BP1 (ribosomal protein S19 binding protein 1)
- RRP36 (ribosomal RNA processing 36)
- SF3B1 (splicing factor 3b subunit 1)
- SF3B2 (splicing factor 3b subunit 2)
- SFSWAP (splicing factor SWAP)
- SLC12A2 (solute carrier family 12 member 2)
- SLX9 (SLX9 ribosome biogenesis factor)
- SNRNP200 (small nuclear ribonucleoprotein U5 subunit 200)
- SNRPC (small nuclear ribonucleoprotein polypeptide C)
- SNRPD2 (small nuclear ribonucleoprotein D2 polypeptide)
- SRSF9 (serine and arginine rich splicing factor 9)
- STRAP (serine/threonine kinase receptor associated protein)
- TACC3 (transforming acidic coiled-coil containing protein 3)
- TJP1 (tight junction protein 1)
- TMPO (thymopoietin)
- TSFM (Ts translation elongation factor, mitochondrial)
- TUFM (Tu translation elongation factor, mitochondrial)
- UTP14A (UTP14A small subunit processome component)
- UTP18 (UTP18 small subunit processome component)
- UTP20 (UTP20 small subunit processome component)
- ZCCHC8 (zinc finger CCHC-type containing 8)
- ZMYM4 (zinc finger MYM-type containing 4)
- ZNF316 (zinc finger protein 316)

Lower abundance (98):
SNX8, AP2A1, ZFPL1, ABHD17B, HMGN5, CD46, WDR76, MARCKS, L1TD1, NAALAD2, CEP170, D2HGDH, EPS8L1, USF1, MAP7D1, ERAP1, ATP6AP1, SAR1B, STBD1, B3GAT3, TMEM59, MAOA, CHID1, CENPP, VIM,
B4GALT1, EMC6, LPIN1, CDK11B, SEL1L, TSC22D2, RASA1, ASL, CLN5, GUF1, SLC30A7, PTGS2, ZNF687, ZBTB21, CA12, DLAT, HSPB1, TMEM205, ASXL3, ATL3, PLA2G4A, RAD51C, MSH2, CROT, ACTR1B,
GALT, PRR14, PARVB, DHCR24, TBC1D22A, GMNN, FGFRL1, RPS26, PIGS, GPAA1, EHD3, PDHX, EMC1, TRIM3, SNX24, GOSR2, FGF2, AFF4, CDCA7, B4GALT5, IGSF8, NFKBIE, SATB1, LOC105371212, INTS10,
MSH6, MED27, LOC105375686, RAB12, KRT9, CUL4B, HAUS8, BLOC1S6, RNF11, ATP6V0D1, FAM174A, YPEL5, IFI16, GNA13, LOC100131158, NDC80, EPHX2, GCDH, PCSK6, ZMPSTE24, TBC1D10A, APLF, CTSC
